Organism: Homo sapiens
Source: ChEA3 tissue library, retina
Content: genes co-expressed with the factor in samples of this tissue

Co-expressed genes (300):
TFAP2B, SYT6, TRIM67, TOX3, NCAM1, HEYL, FABP7, CADM3, MDGA1, TFAP2C, KDR, DDX17, NSG2, LGI4, VSTM2B, KIT, MOB3B, ASCL1, GRIN3A, ADARB1, NEUROD4, GLI3, AIF1L, IL1RAPL2, RGS8,
CYP4F25P, SMARCC2, KIZ, TFAP2E, MAB21L1, RHBDL3, MRPL9P1, STON1, NES, DCAF8, ADAM22, PTPRZ1, C11orf87, TCP11X2, MAGI1, MTERF4, SCN2A, SLC25A27, SOX4, CXXC4, HNRNPA2B1, SRRM2, NXF2B, POGZ, B3GLCT,
FBXW7, PIK3C2B, SLC6A17, PROX1, DENND11, CASTOR3P, ST6GAL2, AP002530.2, SORCS1, CACNA2D2, KCNAB3, RBM5, TMTC2, NNAT, DLG2, ZNF248, SOX2, LRRTM2, BHLHE22, CREBZF, MYB, LUC7L3, CTCF, TIA1, CHTOP,
ARID1A, ZDHHC8BP, DAPK1, SRRM4, RIMBP2, LGR4, EPHB2, LRRN3, FAM184B, DSCAM, JPH4, ILDR2, C3orf70, CGN, RIMKLB, RBM33, CLK1, CELF2, PNISR, SEMA6A, ZNF300, GAPDHP37, AGAP4, GPM6A, PCYT1B,
CCDC88A, MAGEA8, HEY2, RASA4, MARF1, CLK4, CCNG2, PCDH19, LHX9, PLP1, SNRPGP10, KCNA2, MPPED2, NWD2, PEA15, MSL2, SORCS2, ACKR1, NLGN3, MTCL2, EEPD1, ZNF641, VSX2, FAM168A, SMOC1,
GLRA2, IRX5, PTPRD, ARGLU1, EML4, PLPPR1, CNOT8, FAM131C, SRGAP3, NTSR2, WASH5P, GATB, CUX2, HECTD2, SALL3, ZNF662, MTERF2, HNRNPH1, ARK2C, EFNB2, PIP4K2B, SEPTIN6, SHISA7, KLHDC8A, GTF2IP1,
C2CD5, PKIA, SON, SF3B1, CACNG5, CTD-2057J6.2, NEUROG2, GABBR2, MARCKS, MED13L, SEMA5B, KMT2A, SRSF5, RSPO2, USP43, BCL9, GRIK2, CELF5, RBFOX1, GRIA4, RORB, OLFML2B, STAG3, EPC2, TTC14,
LSM11, BARHL2, SCRT2, KLF12, TRIB2, YLPM1, NR2E1, RBM6, RP11-798K23.5, AC009963.3, PAN3, QDPR, ZFC3H1, SRSF4, CPSF7, KMT5B, ZNF704, ARHGEF19, GDPD2, CNOT2, LGALS8, NRCAM, ADGRA1, PRRT4, ZDHHC17,
MUM1, KIAA1549, MID1, NHS, CAMK2N1, ZFP62, RIMS3, CPNE4, SPIN3, PAK3, UBXN7, GRIA1, UBN2, HP1BP3, SYTL4, ZMAT1, ARHGAP21, GRM3, SFPQ, CGGBP1, RTF1, ANKZF1, NOVA1, SLC35E2B, PTPRO,
DMTF1, SCN3B, ACIN1, ZNF318, NIN, PAX6, ZSWIM5, SOX14, PHC1, HNRNPDL, NAA40, EWSR1, MSI1, PCGF3, TLE3, GPATCH8, THSD7A, EIF4G2, STK32A, YTHDC1, ART3, TCF4, LUC7L2, STRIP1, ARHGEF7,
NKD1, ZNF385D, WNK1, MAP6, RP1-20N2.7, LGALS16, PRP4K, RAB11FIP1P1, PLXNA2, SRSF6, TRIM52, MTMR10, PRDM10, DPY19L2, FYN, CSRNP3, SCN3A, TEX14BP, KCNK4, RBFOX2, RP11-480N24.4, NLGN4X, NXF1, EPM2AIP1, MBD6,
KDM2A, TKTL2, RP11-513O17.1, RIPOR2, NEUROD1, SPEN, CRIP3, CTB-60E11.12, MAML1, FUBP1, ETV5, PHF2, TRIM9, CFL1P8, VASH2, COMMD3, OGA, ARHGEF26, FNBP4, GPR153, NUDT3, CEP126, SETBP1, TENM1, SLITRK2

Transcription factor: TFAP2A (transcription factor AP-2 alpha)
